Retinoic acid-inducible gene-1 (RIG-1)
Therapeutic Target Database, clinical trial target

Gene: DDX58
Synonyms: Retinoic acidinducible gene I protein; Retinoic acidinducible gene 1 protein; Retinoic acid-inducible gene I protein; Retinoic acid-inducible gene 1 protein; RLR1; RLR-1; RIGIlike receptor 1; RIGI; RIG1; RIG-I-like receptor 1; RIG-I; Probable ATPdependent RNA helicase DDX58; Probable ATP-dependent RNA helicase DDX58; DEAD box protein 58
Class: Acid anhydride hydrolase
EC number: EC 3.6.4.13
Function: Its ligands include: 5'-triphosphorylated ssRNA and dsRNA and short dsRNA (<1 kb in length). In addition to the 5'-triphosphate moiety, blunt-end base pairing at the 5'-end of the RNA is very essential. Overhangs at the non-triphosphorylated end of the dsRNA RNA have no major impact on its activity. A 3'overhang at the 5'triphosphate end decreases and any 5'overhang at the 5' triphosphate end abolishes its activity. Upon ligand binding it associates with mitochondria antiviral signaling protein (MAVS/IPS1) which activates the IKK-related kinases: TBK1 and IKBKE which phosphorylate interferon regulatory factors: IRF3 and IRF7 which in turn activate transcription of antiviral immunological genes, including interferons (IFNs); IFN-alpha and IFN-beta. Detects both positive and negative strand RNA viruses including members of the families Paramyxoviridae: Human respiratory syncytial virus and measles virus (MeV), Rhabdoviridae: vesicular stomatitis virus (VSV), Orthomyxoviridae: influenza A and B virus, Flaviviridae: Japanese encephalitis virus (JEV), hepatitis C virus (HCV), dengue virus (DENV) and west Nile virus (WNV). It also detects rotavirus and reovirus. Also involved in antiviral signaling in response to viruses containing a dsDNA genome such as Epstein-Barr virus (EBV). Detects dsRNA produced from non-self dsDNA by RNA polymerase III, such as Epstein-Barr virus-encoded RNAs (EBERs). May play important roles in granulocyte production and differentiation, bacterial phagocytosis and in the regulation of cell migration. Innate immune receptor which acts as a cytoplasmic sensor of viral nucleic acids and plays a major role in sensing viral infection and in the activation of a cascade of antiviral responses including the induction of type I interferons and proinflammatory cytokines.

Drugs by highest clinical status
Phase 2: SB-9200 (modulator)
Phase 1: MK-4621; CV8102
